Organism: Homo sapiens
Source: miEAA, NPInter mature

microRNAs (1):
hsa-miR-25-3p

microRNA set: CCDC186
